Organism: Candida albicans SC5314
Source: Candida Genome Database phenotype annotations

Genes whose perturbation gives this phenotype (1):
- FBA1 (fructose-bisphosphate aldolase): null, heterozygous diploid, systematic mutation set, mutant shows haploinsufficient defects in growth, filamentation, and biofilm development in response PMID:39153276

Phenotype: resistance to chemicals: decreased (petroselinic acid)
Parent terms: is a resistance to chemicals: decreased
